GO term: UTP diphosphatase activity
Species: Bos taurus
Database: Gene Ontology annotations
Description: Catalysis of the reaction: UTP + H2O = UMP + H+ + diphosphate.
Identifier: GO:0036221
Synonyms: uridine triphosphate pyrophosphohydrolase activity
Parent terms: is a nucleoside triphosphate diphosphatase activity
Aspect: molecular function
Evidence codes: IEA electronic annotation; ISS sequence or structural similarity

Genes annotated directly (1):
- ENPP3 (ectonucleotide pyrophosphatase/phosphodiesterase 3): enables, ISS; IEA
